# ubiquinol-10 biosynthesis (late decarboxylation)

Organism: Homo sapiens
Source: Biocyc, Enrichment Map gene sets

Genes (9):
COQ3, PDSS2, COQ6, COQ7, PDSS1, COQ2, COQ4, UBIAD1, COQ5

Identifier: PWY-5872
